mitochondrial ribosome
Homo sapiens, Gene Ontology annotations

A ribosome found in the mitochondrion of a eukaryotic cell; contains a characteristic set of proteins distinct from those of cytosolic ribosomes.

Identifier: GO:0005761
Parent terms: is a organellar ribosome; part of mitochondrial matrix
Child terms with annotated genes: mitochondrial large ribosomal subunit (52); mitochondrial small ribosomal subunit (33)
Aspect: cellular component
Evidence codes: IBA biological aspect of ancestor; IDA direct assay; IEA electronic annotation; ISS sequence or structural similarity; NAS non-traceable author statement; TAS traceable author statement

Genes annotated directly (22):
- MRPL11 (mitochondrial ribosomal protein L11): located in, NAS PMID:11543634
- MRPL13 (mitochondrial ribosomal protein L13): located in, IDA PMID:20601428; IEA
- MRPL18 (mitochondrial ribosomal protein L18): located in, NAS PMID:11543634
- MRPL20 (mitochondrial ribosomal protein L20): is active in, IBA | located in, IDA PMID:20601428
- MRPL28 (mitochondrial ribosomal protein L28): located in, NAS PMID:11543634; IDA PMID:20601428
- MRPL32 (mitochondrial ribosomal protein L32): located in, NAS PMID:11543634
- MRPL34 (mitochondrial ribosomal protein L34): located in, NAS PMID:11543634
- MRPL35 (mitochondrial ribosomal protein L35): located in, NAS PMID:11543634
- MRPL37 (mitochondrial ribosomal protein L37): located in, NAS PMID:11543634
- MRPL39 (mitochondrial ribosomal protein L39): located in, NAS PMID:11167009
- MRPL40 (mitochondrial ribosomal protein L40): located in, ISS
- MRPL43 (mitochondrial ribosomal protein L43): located in, NAS PMID:11543634
- MRPL48 (mitochondrial ribosomal protein L48): is active in, IBA | located in, IDA PMID:20601428; IEA
- MRPL49 (mitochondrial ribosomal protein L49): located in, IDA PMID:20601428
- MRPL51 (mitochondrial ribosomal protein L51): located in, IDA PMID:20601428; IEA
- MRPL57 (mitochondrial ribosomal protein L57): is active in, IBA | located in, IEA; ISS PMID:11402041
- MRPL9 (mitochondrial ribosomal protein L9): located in, NAS PMID:11543634
- MRPS12 (mitochondrial ribosomal protein S12): located in, TAS PMID:9545647
- MRPS14 (mitochondrial ribosomal protein S14): located in, NAS PMID:10938081
- MRPS22 (mitochondrial ribosomal protein S22): located in, NAS PMID:10938081
- MTG1 (mitochondrial ribosome associated GTPase 1): located in, IDA PMID:23396448
- MTG2 (mitochondrial ribosome associated GTPase 2): located in, IDA PMID:23396448

Genes annotated directly: located in, IEA (4):
MRPS15, MRPL47, CHCHD1, DAP3

Further genes annotated to more specific terms (59):
- A0ABB0MV19
- AURKAIP1 (aurora kinase A interacting protein 1)
- GADD45GIP1 (GADD45G interacting protein 1)
- MRPL1 (mitochondrial ribosomal protein L1)
- MRPL10 (mitochondrial ribosomal protein L10)
- MRPL12 (mitochondrial ribosomal protein L12)
- MRPL14 (mitochondrial ribosomal protein L14)
- MRPL15 (mitochondrial ribosomal protein L15)
- MRPL16 (mitochondrial ribosomal protein L16)
- MRPL17 (mitochondrial ribosomal protein L17)
- MRPL19 (mitochondrial ribosomal protein L19)
- MRPL2 (mitochondrial ribosomal protein L2)
- MRPL21 (mitochondrial ribosomal protein L21)
- MRPL22 (mitochondrial ribosomal protein L22)
- MRPL23 (mitochondrial ribosomal protein L23)
- MRPL24 (mitochondrial ribosomal protein L24)
- MRPL27 (mitochondrial ribosomal protein L27)
- MRPL3 (mitochondrial ribosomal protein L3)
- MRPL30 (mitochondrial ribosomal protein L30)
- MRPL33 (mitochondrial ribosomal protein L33)
- MRPL36 (mitochondrial ribosomal protein L36)
- MRPL38 (mitochondrial ribosomal protein L38)
- MRPL4 (mitochondrial ribosomal protein L4)
- MRPL41 (mitochondrial ribosomal protein L41)
- MRPL42 (mitochondrial ribosomal protein L42)
- MRPL44 (mitochondrial ribosomal protein L44)
- MRPL45 (mitochondrial ribosomal protein L45)
- MRPL46 (mitochondrial ribosomal protein L46)
- MRPL50 (mitochondrial ribosomal protein L50)
- MRPL52 (mitochondrial ribosomal protein L52)
- MRPL53 (mitochondrial ribosomal protein L53)
- MRPL54 (mitochondrial ribosomal protein L54)
- MRPL55 (mitochondrial ribosomal protein L55)
- MRPL58 (mitochondrial ribosomal protein L58)
- MRPS10 (mitochondrial ribosomal protein S10)
- MRPS11 (mitochondrial ribosomal protein S11)
- MRPS16 (mitochondrial ribosomal protein S16)
- MRPS17 (mitochondrial ribosomal protein S17)
- MRPS18A (mitochondrial ribosomal protein S18A)
- MRPS18B (mitochondrial ribosomal protein S18B)
- MRPS18C (mitochondrial ribosomal protein S18C)
- MRPS2 (mitochondrial ribosomal protein S2)
- MRPS21 (mitochondrial ribosomal protein S21)
- MRPS23 (mitochondrial ribosomal protein S23)
- MRPS24 (mitochondrial ribosomal protein S24)
- MRPS25 (mitochondrial ribosomal protein S25)
- MRPS26 (mitochondrial ribosomal protein S26)
- MRPS27 (mitochondrial ribosomal protein S27)
- MRPS28 (mitochondrial ribosomal protein S28)
- MRPS30 (mitochondrial ribosomal protein S30)
- MRPS31 (mitochondrial ribosomal protein S31)
- MRPS33 (mitochondrial ribosomal protein S33)
- MRPS34 (mitochondrial ribosomal protein S34)
- MRPS35 (mitochondrial ribosomal protein S35)
- MRPS5 (mitochondrial ribosomal protein S5)
- MRPS6 (mitochondrial ribosomal protein S6)
- MRPS7 (mitochondrial ribosomal protein S7)
- MRPS9 (mitochondrial ribosomal protein S9)
- PTCD3 (pentatricopeptide repeat domain 3)
